# sterol binding

Organism: Saccharomyces cerevisiae S288C
Source: Gene Ontology annotations
Aspect: molecular function
Evidence codes: IBA biological aspect of ancestor; IDA direct assay; IEA electronic annotation; IMP mutant phenotype

Binding to a sterol, a steroid containing a hydroxy group in the 3 position, closely related to cholestan-3-ol.

Genes annotated directly (9):
- LAM4 (Lam4p): enables, IDA PMID:26001273; IBA
- LAM6 (Lam6p): enables, IDA PMID:40902976; IBA
- NCR1 (sphingolipid transporter): enables, IDA PMID:31543266; IBA
- NPC2 (sterol transporter): enables, IDA PMID:31543266; IEA; IBA
- PDR16 (phosphatidylinositol transporter): enables, IDA PMID:31690622; IDA PMID:36482167; IEA
- PDR17 (phosphatidylinositol transporter): enables, IDA (part of sterol biosynthetic process) PMID:36482167; IEA
- PRY1 (sterol-binding protein): enables, IDA PMID:23027975; IMP PMID:23027975
- PRY2 (sterol-binding protein): enables, IDA PMID:23027975
- YSP2 (Ysp2p): enables, IDA PMID:26001273; IBA

Genes annotated directly: enables, IBA (6):
OSH7, OSH2, LAM5, SWH1, OSH6, OSH3

Complexes and other annotated entities (1):
- Phosphatidylinositol transporter complex: enables, IDA PMID:31690622

Further genes annotated to more specific terms (2):
- HES1 (oxysterol-binding protein related protein HES1)
- KES1 (oxysterol-binding protein KES1)

Identifier: GO:0032934
Parent terms: is a steroid binding
Child terms with annotated genes: oxysterol binding (2)
